Gene set: TG(22:5(7Z,10Z,13Z,16Z,19Z)/14:0/22:5(7Z,10Z,13Z,16Z,19Z))
Species: Homo sapiens
Database: Harmonizome dataset HMDB Metabolites of Enzymes
Link: http://www.hmdb.ca/metabolites/HMDB55804
Set type: metabolite
Association: protein-metabolite associations by manual literature curation
Measurement: association by literature curation

Genes (34):
- P4HB (prolyl 4-hydroxylase subunit beta)
- DGAT1 (diacylglycerol O-acyltransferase 1)
- MOGAT2 (monoacylglycerol O-acyltransferase 2)
- APOA5 (apolipoprotein A5)
- CPT1B (carnitine palmitoyltransferase 1B)
- LIPC (lipase C, hepatic type)
- PNLIP (pancreatic lipase)
- CD36 (CD36 molecule (CD36 blood group))
- APOA1 (apolipoprotein A1)
- LPL (lipoprotein lipase)
- LIPE (lipase E, hormone sensitive type)
- PNLIPRP2 (pancreatic lipase related protein 2 (gene/pseudogene))
- CPT2 (carnitine palmitoyltransferase 2)
- MTTP (microsomal triglyceride transfer protein)
- PNLIPRP1 (pancreatic lipase related protein 1)
- APOC3 (apolipoprotein C3)
- CPT1A (carnitine palmitoyltransferase 1A)
- MOGAT1 (monoacylglycerol O-acyltransferase 1)
- LIPF (lipase F, gastric type)
- DGAT2 (diacylglycerol O-acyltransferase 2)
- PLB1 (phospholipase B1)
- CEL (carboxyl ester lipase)
- APOE (apolipoprotein E)
- LIPG (lipase G, endothelial type)
- MOGAT3 (monoacylglycerol O-acyltransferase 3)
- APOB (apolipoprotein B)
- PNPLA4 (patatin like domain 4, phospholipase and triacylglycerol lipase)
- APOA4 (apolipoprotein A4)
- MGLL (monoglyceride lipase)
- SLC27A1 (solute carrier family 27 member 1)
- CES1 (carboxylesterase 1)
- LIPA (lipase A, lysosomal acid type)
- CETP (cholesteryl ester transfer protein)
- PNPLA3 (patatin like domain 3, 1-acylglycerol-3-phosphate O-acyltransferase)
